GO0043616 keratinocyte proliferation
Mus musculus, miEAA, miRWalk GO mature

microRNAs (11):
mmu-miR-122-5p mmu-miR-124-3p mmu-miR-181a-5p mmu-miR-190a-5p mmu-miR-203-3p mmu-miR-31-5p mmu-miR-425-5p mmu-miR-758-3p mmu-miR-7b-5p mmu-miR-9-5p mmu-miR-92a-3p
